igf1r
Homo sapiens, Harmonizome dataset GeneRIF Biological Term Annotations

insulin-like growth factor 1 receptor. This receptor binds insulin-like growth factor with a high affinity. It has tyrosine kinase activity. The insulin-like growth factor I receptor plays a critical role in transformation events. Cleavage of the precursor generates alpha and beta subunits. It is highly overexpressed in most malignant tissues where it functions as an anti-apoptotic agent by enhancing cell survival. Alternatively spliced transcript variants encoding distinct isoforms have been found for this gene. [provided by RefSeq, May 2014] (NCBI Entrez Gene Database, 3480)

Set type: biological term
Association: gene-biological term associations from literature-supported statements describing functions of genes
Measurement: association by literature curation

Genes (122):
ADAM17, AGTR1, AKT1, ALK, AR, ATP2C1, BCL2L1, BGLAP, CAV1, CD44, CDH13, CDK4, CLTA, CXCR4, EFEMP1, EGFR, EGR1, EPHA3, ERBB2, ERBB3, ESR1, ESR2, EZR, FGFR1, FOXO3,
HGF, HOXA9, HSP90AA1, IFNB1, IGF1, IGF1R, IGF2, IGF2R, IGFALS, IGFBP1, IGFBP2, IGFBP3, IGFBP5, IGFBP7, INSR, IRS1, IRS2, IRS4, ITGAV, ITGB3, KANK1, KDR, KIT, LEF1, LIMA1,
MAPK1, MAPK3, MAPK8, MDM2, MET, MIR133A1, MIR133B, MIR140, MIR150, MIR16-1, MIR181B1, MIR195, MIR223, MIR375, MIR376A1, MIR376C, MIR383, MIR431, MIR497, MIR503, MIR515-1, MIR515-2, MIR630, MIR7-1, MIR99A,
MIRLET7A1, MIRLET7C, MIRLET7I, MMP11, MMP14, MTOR, MVP, NFKB1, NKX3-1, NOTCH1, NTS, PDGFRA, PDGFRB, PDK1, PDPK1, PDZK1, PIK3CA, PREX1, PRKCD, PTEN, PTK2, RACK1, RAPGEF4, SDC1, SDHA,
SDHB, SHC1, SHOX, SLC2A1, SLC5A1, SPHK1, SPHK2, SRC, SSX1, STAT3, SUMO1, TACSTD2, TFAP2A, TGFB1, TNFAIP3, TNFRSF11B, TNFSF10, TP53, TP73, UBE2I, VEGFA, VHL
